Organism: Mus musculus
Source: MSigDB 2026.2.Mm, Mammalian Phenotype Ontology

Members (1491):
1700028K03Rik, 1700102P08Rik, 4930447C04Rik, 4930590J08Rik, Abcc12, Abhd2, Abraxas1, Abraxas2, Acer1, Acp1, Acss2, Actc1, Actl7b, Acvr1, Adamts3, Adar, Adcyap1, Adgrg3, Adm, Adra1b, Adrb2, Adrm1, Ager, Ago4, Agtpbp1,
Agtr2, Ahctf1, Ahi1, Ahr, Aifm1, Aim2, Aip, Akt1, Akt3, Aktip, Aldh1a3, Aldh1b1, Aldh2, Alk, Alkbh5, Alkbh7, Alms1, Alx1, Alx3, Ambra1, Amer1, Amn, Ang, Angpt2, Ankfy1,
Ankrd31, Antxr1, Antxr2, Apaf1, Apbb1, Apc, Apc2, Apela, Apex1, Apex2, Aph1a, Appl1, Aqp8, Ar, Arb2a, Arfgef1, Arglu1, Arhgap1, Arhgef15, Arid1b, Arid3b, Arih2, Arnt, Arsa, Ascl1,
Asic3, Asrgl1, Astn1, Asxl1, Atat1, Ate1, Atf4, Atf6, Atf6b, Atm, Atmin, Atoh7, Atp1b2, Atp2b2, Atp2c1, Atp5if1, Atp6v0a1, Atp7a, Atpaf1, Atr, Atxn2l, Aurkb, Aven, Axdnd1, B3gnt2,
Babam2, Bach1, Bad, Bag3, Bag6, Bard1, Bax, Baz1a, Bbc3, Bbs1, Bbs10, BC004004, Bcl10, Bcl11b, Bcl2, Bcl2l1, Bcl2l11, Bcl2l2, Bcl6, Bdnf, Becn1, Bend2, Bhlha9, Bhlhe23, Bid,
Birc3, Birc5, Birc6, Blm, Blnk, Bmf, Bmi1, Bmp4, Bmp8a, Bmp8b, Bmpr1a, Bmpr1b, Bmyc, Bnip3, Boll, Borcs6, Braf, Brca1, Brca2, Brd1, Brd2, Brd7, Brdt, Brip1, Brme1,
Bsg, Btbd18, Btg1, Btrc, Bub1, Bub1b, C1qa, C3ar1, Cables2, Cacfd1, Cacna1a, Cacna1c, Cacna1f, Calcrl, Calr, Camk2d, Camk2g, Cant1, Caprin1, Casp12, Casp2, Casp3, Casp4, Casp6, Casp7,
Casp8, Casp9, Cast, Cbfb, Cbs, Cbx7, Ccbe1, Ccdc159, Ccdc181, Ccdc34, Ccdc47, Ccdc6, Ccdc80, Ccdc86, Ccdc93, Ccin, Ccl2, Ccn1, Ccna1, Ccng1, Ccni, Ccr2, Cd200, Cd22, Cd247,
Cd27, Cd274, Cd28, Cd38, Cd3e, Cd3g, Cd44, Cd59a, Cd59b, Cdc20, Cdc25a, Cdca8, Cdh1, Cdh4, Cdh5, Cdip1, Cdk11b, Cdk12, Cdk5rap2, Cdk6, Cdk7, Cdkn1a, Cdkn1c, Cdkn2c, Cdkn2d,
Cdx2, Cebpb, Cel, Cenpa, Cep131, Cep135, Cep152, Cep250, Cep55, Cep63, Cep70, Cerkl, Cers1, Cfap61, Cfap65, Cflar, Chd1, Chd2, Chd4, Chd7, Chd8, Chek1, Chek2, Chi3l1, Chmp2b,
Chordc1, Chrna7, Chtf18, Cirbil, Cit, Cited2, CK137956, Clns1a, Clock, Clp1, Clpp, Cnbp, Cngb3, Cnot7, Cnpy2, Cnr1, Cntf, Col1a1, Col2a1, Col5a3, Col8a2, Colgalt2, Comp, Copb2, Copg1,
Cops5, Cops6, Coq9, Coro1a, Cox14, Cpap, Cpeb1, Cpeb3, Cradd, Crebbp, Creg1, Creld1, Creld2, Crim1, Cry1, Cryaa, Crybb2, Csf1, Csk, Csnk1g2, Csnk2a2, Cst7, Cstb, Ctcf, Ctcfl,
Ctdp1, Cth, Ctnnb1, Ctnnbip1, Ctsb, Ctsd, Cul1, Cul4a, Cul4b, Cul9, Cx3cl1, Cx3cr1, Cxadr, Cxcl12, Cxcr4, Cybb, Cycs, Cyp11a1, Cyp19a1, Cyp26b1, Cyren, Cyrib, Dab2, Dab2ip, Dad1,
Dap3, Dapk1, Daxx, Dcaf17, Dcc, Dck, Dclre1c, Dcn, Dctn1, Ddb2, Ddi2, Ddias, Ddit3, Ddit4, Ddit4l, Ddrgk1, Ddx11, Ddx25, Ddx39b, Ddx4, Def6, Dennd1a, Dffa, Dffb, Dhx58,
Dhx9, Dido1, Dino, Dipk1c, Dkc1, Dkkl1, Dll4, Dmbt1, Dmrtb1, Dmrtc2, Dnaaf2, Dnajb9, Dnase1, Dnase1l3, Dnase2a, Dnm1l, Dnmt1, Dnmt3b, Dnmt3c, Dot1l, Dph1, Dph3, Dpp3, Drd2, Dsc2,
Dsg2, Dspp, Dtx1, Dusp1, Dusp4, Dusp5, Dusp6, Dync1h1, Dynlt2a1, E2f1, E2f2, E4f1, Ecscr, Edar, Edil3, Ednra, Eef1a2, Eef1e1, Eef2, Eef2k, Efemp2, Efhd1, Efnb2, Egln3, Egr4,
Ehd1, Ehd4, Ehmt2, Eif2ak2, Eif2ak3, Eif4g3, Elavl1, Elavl4, Elmo1, Eloa, Emg1, Eml1, Emx2, Endog, Enpp2, Entpd5, Entpd8, Epg5, Epm2a, Epo, Epor, Erbb3, Ercc1, Ercc2, Ercc3,
Ercc4, Ercc6, Ercc6l, Ercc8, Erf, Ero1a, Erp29, Erp44, Esr2, Ets1, Etv2, Etv5, Exo1, Exosc1, Eya1, F2r, Faap100, Fadd, Faf1, Fah, Faim, Fam161a, Fam72a, Fan1, Fanca,
Fancb, Fancc, Fancd2, Fanci, Fancm, Far1, Fas, Fasl, Fat4, Fblim1, Fbln1, Fbn2, Fbxl5, Fbxo24, Fbxo43, Fbxo47, Fcgr2b, Fcmr, Fdxr, Fen1, Fgf10, Fgf2, Fgf8, Fgfrl1, Fgl2,
Fhl2, Figla, Fkbp8, Fktn, Flna, Fmc1, Fn1, Fnip1, Fos, Foxa2, Foxa3, Foxc1, Foxi1, Foxi3, Foxn4, Foxo3, Foxp3, Fras1, Fryl, Fshr, Fstl1, Fundc2, Fxn, Fzd4, Fzd5,
G2e3, G3bp1, G6pdx, Gadd45gip1, Gal, Gal3st1, Galc, Galnt3, Gata4, Gata6, Gatm, Gba1, Gba2, Gclc, Gclm, Gdf11, Gdi2, Gfra3, Ggnbp2, Gins1, Gins4, Gja1, Gjc1, Glipr1, Glis2,
Glmn, Glmp, Glrx, Glrx3, Gm38999, Gm42742, Gmnc, Gmppa, Gng5, Gnl3, Golga3, Gpat2, Gpc3, Gpr37, Gpr75, Gpx1, Gpx4, Gpx7, Grem1, Gria2, Grin1, Grk1, Grm2, Grn, Gsdmd,
Gstm1, Gstz1, Gt(ROSA)26Sor, Gtf2a1, Gtsf1, Guf1, Gzmb, H1f2, H2-Oa, H2ax, H2bc21, H3f4, Hadh, Hand2, Havcr2, Hax1, Hcar1, Hdac2, Hells, Hexb, Hexim1, Hif1a, Hint1, Hip1, Hipk1,
Hipk2, Hipk4, Hltf, Hmga2, Hmgn1, Hmox1, Hnf4a, Hnrnpab, Hormad1, Hormad2, Hoxa1, Hoxa11, Hpca, Hpdl, Hpgd, Hprt1, Hrk, Hsd17b7, Hsf1, Hsf2, Hsf5, Hsp90aa1, Hspa1a, Hspa1b, Hspa4,
Hspa5, Hspb6, Hspbp1, Htra2, Htt, Hus1, Hyou1, Icmt, Id1, Ide, Ifnar1, Ifng, Ift122, Igf1, Igfbp1, Igha, Ikbkb, Ikbkg, Il10, Il13ra2, Il15ra, Il1r1, Il34, Il36g, Il6,
Il6ra, Ilf3, Ilk, Immt, Ing1, Ing2, Inpp5d, Inpp5f, Ins2, Insl6, Insm1, Ip6k2, Iqgap2, Irf3, Irf9, Itga1, Itgam, Itgb1, Itprip, Ivns1abp, Jun, Jund, Kash5, Kat14, Kat2a,
Kat7, Kat8, Katnb1, Kcnh6, Kcnj6, Kcnma1, Kcnv2, Kctd19, Kdm1a, Kdm2a, Kdm2b, Kdm3a, Kdm4d, Kidins220, Kif14, Kif18a, Kif20b, Kiss1r, Kitl, Klf10, Klf13, Klhl40, Kmt2b, Knstrn, Kpna6,
Kras, Krt14, Krt17, Krt18, Lama1, Lama5, Lamb2, Lancl1, Lats2, Lbr, Lcn2, Ldhb, Ldlr, Lect2, Lef1, Lemd2, Lemd3, Lep, Lepr, Lgals2, Lgals3, Lgals7, Lgr4, Lhb, Lhcgr,
Lhx8, Lig4, Limk2, Lims1, Lin7c, Lmo2, Lmo4, Lpp, Lrp2, Lrp5, Lrp8, Lrrc8a, Lrriq1, Lrrk2, Ltf, Lum, Luzp1, Ly96, Lynx1, Lzts1, M1ap, Macroh2a1, Mad2l1, Mad2l1bp, Mad2l2,
Mael, Mafb, Maged1, Magoh, Malat1, Manf, Maob, Map2k3, Map2k4, Map2k5, Map2k6, Map3k1, Map3k12, Map3k5, Map3k6, Map3k7, Map3k8, Mapk1, Mapk10, Mapk14, Mapk8, Mapk8ip1, Mapk9, Mapkap1, Mapkapk2,
Mapt, Marveld1, Mast1, Mast4, Matn3, Matr3, Mbd4, Mboat7, Mc1r, Mcm10, Mcm3, Mcm8, Mcm9, Mcph1, Mcpt1, Mdc1, Mdm2, Mdm4, Mecp2, Med1, Mefv, Megf10, Mei4, Meig1, Meiob,
Meioc, Meiosin, Meis2, Mertk, Mff, Mga, Mgst2, Mib1, Micu1, Mir124a-1, Mir124a-1hg, Mir139, Mir149, Mir202, Mir214, Mir326, Mir425, Mir592, Mis18a, Mks1, Mlf1, Mlh1, Mlkl, Mmd, Mmp9,
Moap1, Mocos, Mocs2, Morc1, Morc2a, Morc2b, Morn2, Mov10l1, Mpg, Mpi, Mre11a, Ms4a7, Msgn1, Msh5, Msi1, Msrb3, Mta1, Mtf1, Mtmr14, Mtor, Muc13, Muc2, Muc5b, Mus81, Mutyh,
Mxd3, Mybl1, Myc, Mycbpap, Mycn, Myd88, Myh10, Myh11, Myh3, Myh6, Mymk, Nabp2, Naip1, Naip5, Nanog, Naxd, Nbn, Ncapg2, Nckap1, Ncoa3, Ncoa5, Ncoa6, Ncstn, Ndfip1, Ndrg2,
Ndst4, Ndufa13, Nedd4, Neurod1, Nfat5, Nfe2l2, Nfkb1, Nfkb2, Nfkbia, Nfkbid, Nfkbiz, Ngfr, Nhej1, Ninj1, Nkapl, Nle1, Nlrc4, Nlrp1a, Nlrp9b, Noa1, Noc4l, Nog, Nol3, Nos1, Nos3,
Notch1, Notch2, Nova1, Nox4, Npas4, Nphp4, Npm1, Nr0b1, Nr1h3, Nr1h4, Nr2c2, Nr2e3, Nr3c1, Nr4a1, Nr4a2, Nr4a3, Nr5a1, Nrarp, Nrbf2, Nrip1, Ntf5, Ntrk1, Ntrk2, Nudt7, Numb,
Nupr1, Nusap1, Nwd1, Nxf2, Oas2, Ociad1, Odc1, Ogg1, Oma1, Optn, Osbp2, Osr1, Otud7b, Ovol2, Oxr1, P2rx7, Pacc1, Pacs2, Pafah1b1, Pak2, Pak4, Pald1, Pank4, Panx1, Papolb,
Parg, Park7, Parl, Parp1, Parp14, Parp2, Pawr, Pax2, Pax3, Paxip1, Pcsk5, Pctp, Pdcd1, Pdgfra, Pdgfrb, Pdx1, Pea15a, Peli1, Peli2, Per2, Perp, Pex11b, Pfdn5, Phex, Phf13,
Pi4ka, Pianp, Pias2, Pick1, Pik3cb, Pik3cd, Pink1, Pip, Pitpna, Pitx3, Piwil2, Pja2, Pkd2, Pkhd1, Pkn1, Pknox1, Pkp3, Pla2g4a, Pla2g5, Plat, Plcg2, Pld6, Plekha5, Plekho2, Plg,
Plk4, Plod2, Plp1, Plp2, Pls1, Pmaip1, Pml, Pnkp, Pnp, Pnpla2, Pnpla6, Polb, Pold1, Pold3, Pole3, Pole4, Polg, Polk, Polr1d, Pon3, Por, Pot1b, Pou1f1, Pou2af1, Pou3f3,
Pou4f2, Ppard, Ppif, Ppil1, Ppm1b, Ppp1r35, Ppp1r9b, Ppp2r1b, Ppp2r5c, Ppp3r1, Ppt2, Pramel1, Pramel13, Prap1, Prdm12, Prdx1, Prdx4, Prf1, Prickle1, Prkaa2, Prkag2, Prkcd, Prkce, Prkcq, Prkdc,
Prkn, Prnp, Prpf19, Prph2, Prr19, Prtg, Prtn3, Psen1, Psen2, Psme4, Pstpip2, Ptbp1, Ptger4, Ptgs1, Ptgs2, Pth, Pthlh, Ptp4a2, Ptpmt1, Ptpn11, Ptpn22, Ptpn6, Ptprb, Ptprc, Pum1,
Pycr2, Qrich1, Rac1, Rad21l, Rad50, Rad51, Rad51ap2, Rad51d, Rad54b, Rad54l, Rad54l2, Rad9b, Raf1, Ranbp1, Ranbp9, Rap1gds1, Rapgef3, Rara, Rarres1, Rasa1, Rasa3, Rasd1, Rassf5, Rb1, Rb1cc1,
Rbbp4, Rbbp6, Rbck1, Rbl2, Rbm14, Rbm24, Rbm5, Rbmxl2, Rbpj, Rbpms, Rbx1, Rcan1, Rchy1, Rdh12, Rel, Rela, Relb, Rest, Ret, Rev3l, Rfwd3, Rfx2, Rgn, Rheb, Rho,
Rhoh, Rhox13, Rif1, Ripk1, Ripk3, Ripply3, Rln1, Rnaseh1, Rnasel, Rnf126, Rnf138, Rnf139, Rnf168, Rnf186, Rnf216, Rnf7, Rnf8, Ro60, Ror2, Rorc, Rpl10l, Rpl22, Rpl39l, Rps19, Rps27l,
Rps6ka5, Rps7, Rrm2b, Rrn3, Runx1, S100a1, S100a4, S1pr1, S1pr2, Safb, Sall1, Sarm1, Sbno1, Scai, Scml2, Sdccag8, Sec23a, Sec23b, Sec61a1, Selenon, Selenop, Selenov, Sema4a, Senp1, Septin12,
Septin9, Serpina3c, Serpina3k, Serpinb1a, Serpinb9, Sesn2, Setd5, Setd7, Setx, Sfn, Sfrp2, Sgk3, Sgms1, Sgo1, Sh2d3c, Sh3bp2, Sh3glb1, Sh3yl1, Sharpin, Shc1, Shcbp1l, Shh, Shoc1, Sim1, Sirt1,
Sirt2, Sirt6, Sirt7, Six1, Skp2, Slc17a5, Slc18a1, Slc18a2, Slc1a4, Slc20a1, Slc22a3, Slc25a17, Slc25a31, Slc29a3, Slc38a2, Slc40a1, Slc4a2, Slc4a3, Slc4a7, Slc6a3, Slc7a11, Slc8a1, Slco2a1, Slfn2, Slk,
Slx1b, Slx4, Smad3, Smad5, Smad7, Smarca4, Smarca5, Smarcb1, Smc1a, Smc1b, Smg1, Smn1, Smoc1, Smpd1, Smug1, Smyd1, Snca, Sncg, Sod1, Sod2, Sos1, Sost, Sostdc1, Sox10, Sox11,
Sox30, Sp9, Spag16, Spast, Spata2, Spata22, Specc1l, Spib, Spidr, Spindoc, Spink2, Spint1, Spo11, Spocd1, Spop, Spout1, Spp1, Sppl2a, Sptbn1, Srr, Srrt, Ssbp3, Ssh2, Ssr3, Sstr1,
St14, Stag3, Stat1, Stat3, Stat6, Stc2, Steap3, Stil, Stim1, Stim2, Sting1, Stip1, Stk38, Stk38l, Stk4, Stk40, Stub1, Stx2, Suco, Sumf1, Sumo2, Sun1, Sun3, Surf1, Suz12,
Swap70, Swsap1, Syce1, Sycp2, Syde1, Syk, Syne2, Syngap1, Syvn1, Taf10, Taf4, Taf4b, Tafa2, Tal1, Tas1r1, Tasp1, Tbpl1, Tbpl2, Tbx1, Tbx4, Tcap, Tcf3, Tcfl5, Tcof1, Tdrd1,
Tdrd5, Tdrd6, Tdrd7, Tdrd9, Ten1, Tenm4, Tent5c, Tent5d, Terb1, Terb2, Terc, Terf1, Tert, Tesmin, Tet1, Tex19.1, Tfam, Tfap2a, Tfap2b, Tfap2d, Tfrc, Tgfb2, Tgfb3, Tgfbi, Thbs1,
Thbs2, Thoc1, Thoc2, Thoc6, Thumpd1, Tiam1, Ticam1, Tigar, Timp3, Tjp1, Tjp2, Tle4, Tlr2, Tlr4, Tlr7, Tlx1, Tmc7, Tmco1, Tmem109, Tmem138, Tmem175, Tmem219, Tmem258, Tmprss12, Tmtc4,
Tmub1, Tnf, Tnfaip2, Tnfaip8, Tnfaip8l2, Tnfrsf10b, Tnfrsf18, Tnfrsf1a, Tnfrsf1b, Tnfrsf21, Tnfrsf25, Tnip1, Topaz1, Topbp1, Tpp2, Tppp2, Tpt1, Tradd, Traf1, Traf2, Traip, Trem2, Trex2, Trib3, Trim27,
Trim29, Trim41, Trim54, Trp53, Trp53bp1, Trp53bp2, Trp63, Trp73, Trpc5, Trpv5, Tsc1, Tsc2, Tsc22d3, Tsga8, Tsks, Tsn, Tsnax, Ttn, Tub, Tuba1a, Tubb2b, Tubb4a, Tulp1, Tulp2, Tulp3,
Twsg1, Txn2, Tyr, Uaca, Uba3, Ubc, Ubd, Ube2b, Ube2i, Ube2k, Ube4b, Ubr2, Ubr5, Uchl3, Ucp2, Ugcg, Uimc1, Umod, Unc5a, Unc5b, Ung, Uox, Upf1, Upk1a, Usp10,
Usp14, Usp17lc, Usp22, Usp36, Usp4, Usp47, Uvrag, Vac14, Vasn, Vcl, Vcp, Vcpip1, Vegfa, Vps13b, Vps25, Vps41, Vsx2, Washc1, Washc4, Wdhd1, Wdr4, Wdr62, Wdr83, Wee1, Wfdc15a,
Wnt5a, Wt1, Xbp1, Xiap, Xirp2, Xkr8, Xpa, Xpc, Xpo4, Xrcc2, Xrcc4, Xrcc5, Xrcc6, Ybx2, Ythdc2, Ywhaq, Zbp1, Zbtb16, Zbtb17, Zbtb18, Zc3h4, Zc3hc1, Zdhhc13, Zdhhc17, Zdhhc19,
Zfp106, Zfp110, Zfp148, Zfp36l1, Zfp541, Zfp574, Zfp628, Zfp768, Zfp949, Zglp1, Zic2, Zmpste24, Zmym2, Zmym3, Zpr1, Zswim7

Gene set: MP_ABNORMAL_CELL_DEATH
any anomaly in the cessation of function at the cellular level
Exact source: MP:0000313
